Organism: Rattus norvegicus
Source: Rat Genome Database disease ontology annotations
Evidence codes: ISO sequence orthology

Genes annotated directly (1):
- Ccdc88c (coiled-coil and HOOK domain protein 88C): ISO from OMIM; ISO from ClinVar PMID:18414213

Disease: spinocerebellar ataxia 40
An autosomal dominant cerebellar ataxia that is characterized by progressive gait abnormalities, dysarthria, tremor and hyporeflexia, has material basis in mutation in the CCDC88C gene.
Identifier: DOID:0050986
Synonyms: SCA40; spinocerebellar ataxia type 40
Parent terms: is a autosomal dominant cerebellar ataxia
